GO term: protein-L-isoaspartate (D-aspartate) O-methyltransferase activity
Species: Xenopus tropicalis
Database: Gene Ontology annotations
Description: Catalysis of the reaction: S-adenosyl-L-methionine + protein L-beta-aspartate = S-adenosyl-L-homocysteine + protein L-beta-aspartate methyl ester.
Identifier: GO:0004719
Parent terms: is a S-adenosylmethionine-dependent methyltransferase activity; is a protein carboxyl O-methyltransferase activity
Aspect: molecular function
Evidence codes: IBA biological aspect of ancestor; IEA electronic annotation

Genes annotated directly (4):
- pcmt1 (protein-L-isoaspartate (D-aspartate) O-methyltransferase): enables, IEA; IBA
- pcmtd1 (protein-L-isoaspartate (D-aspartate) O-methyltransferase domain containing 1): enables, IEA
- pcmtd2 (protein-L-isoaspartate (D-aspartate) O-methyltransferase domain containing 2): enables, IEA; IBA
- XB5997770 (uncharacterized XB5997770): enables, IEA; IBA
